Gene list: SA1 22415368 ChIP-Seq MEFs Mouse
Species: Mus musculus
Database: Enrichr library ChEA 2022
Study: PMID:22415368
Set type: target genes near binding peaks of a transcription factor in ChIP experiments
Resource: https://maayanlab.cloud/chea3/

Genes (1549):
Hao2, Ldlrad2, Sdhb, Mmp14, Srgap2, Guca1b, Gas2l1, Rpp30, Nell2, Ccl7, Wnt5a, Shb, Mustn1, Wdr18, Dguok, Dok4, Ogfod2, Dhrs4, Rbms1, Batf3, Rhof, Matn2, Ndufs7, Kat2b, Ankrd46,
Cldn20, Fance, Nt5m, Klf16, Traf7, Capn1, Aldh18a1, Sik1, Sh3glb1, Nrp2, Zfp90, Bhlhe40, Cdc6, Spc24, Hrct1, Galp, Fzd6, Pappa, Ptpru, Apob, Arid5b, Ssb, Pde12, Gemin8, Smc3,
Prpf38b, Arpc5, Abca1, Dio2, Psmb7, Ctnnbip1, Ggt7, Dctpp1, Sfxn3, Efcab9, Homez, Amhr2, Ccdc28a, Grem2, Slc44a4, Lrrn3, Cited2, Btnl9, Def6, Srgap1, Btf3, Slc43a2, Rgs2, Adam8, Nuf2,
Cercam, Ptprf, Kctd18, Yipf5, Zeb1, Pim1, Acyp2, Slit3, Fam131b, Hal, Hivep1, Oma1, Pla2g10, Gadd45g, Vav2, Nek7, Otos, Pank2, Cox17, Wasf1, Fmo4, Ntrk1, Spred2, Fndc5, Akap1,
Dnajc25, Isl1, Kcnf1, Shisa6, Tex22, Sort1, Bid, Nap1l2, Gtf2ird2, Pcdhgb6, Ap3m2, Ccdc88c, Gbp5, Lyrm7, Plekhb1, Adcy4, Col11a1, Grin2c, Phip, Fmnl1, Rrm2, Efnb1, Snap29, Asb16, Ciz1,
L3mbtl3, Uqcrc1, Nuak1, Birc5, Myo1d, Wfdc12, Arl8b, Zmym2, Hps1, Rtn4r, Tle1, Ppt2, Cep120, Tmc8, Dlk2, Col14a1, Oxtr, Arhgef12, Ndufa6, Capn11, Rmnd5a, Ehd4, Brf1, Cnksr3, Lin7c,
Pank4, Plxnd1, Plxnc1, Rdh10, Il12b, Spats2l, Socs2, Mrpl32, Tmed4, Maf, Ihh, Spdya, Ggt5, Hcrtr1, Pcdhga6, Aurkaip1, Tbkbp1, Diras2, Cdkn1c, Cdkl4, Rarb, Tomm40l, Rab32, Col23a1, Plec,
Lhfpl1, Gpaa1, Abt1, Pdzrn4, Ntn5, Klf7, Gipc3, Arf6, Prr5l, Sox11, Dhrs2, Naglu, Hexim1, Golt1a, Nkain2, Eif2d, Olfm1, Rab3a, Ankrd33, Ust, C1qtnf6, Coil, Dnajb2, Caskin2, Nfib,
Ptger3, Gys2, Cd164l2, Casp2, Iqub, Flt3, Ykt6, Carhsp1, Fut8, Zbtb7b, Rabif, Fignl1, Phf1, Cds2, Uchl3, Cav1, Ndst1, Lmo4, Il9r, Pik3r1, Pgs1, Nipbl, Mrpl9, Ryr1, Tspan9,
Atxn7l3, Mad2l2, Trank1, Jag1, Adamts2, Nub1, Fbln5, Lrrc8c, Tpmt, Zscan20, Cox5a, Pcdh9, Dnlz, Kif18a, Cmtm5, Phc2, Nrbf2, Acbd4, Lhfpl2, Rspo2, Phyhipl, Mllt3, Snx22, Stard3, Nudt14,
E2f3, Irs1, Tspan1, Inhba, Rarres1, Mgat5b, Vmo1, Msra, Csnk1d, Tnrc6b, Vps11, Maz, Slc35b1, Abi1, Colec12, C1qtnf9, Lmbr1, Hspa9, Accsl, Nuak2, Sp9, F2rl3, Sema3d, Prr5, Capn10,
Cnnm4, Ddx23, Csmd3, Pstpip2, Amigo3, Eef2, Wnt11, Mdga1, Xylt1, Phlpp1, Rft1, Adra2b, Nop10, Tnr, Gnai3, Mapk9, Sost, Phldb2, Gadd45a, Myc, Wnk1, Il6, Rae1, Cbfa2t2, Npr3,
Adamtsl4, Myoz1, Znhit3, S100a14, Gna15, Dll1, Dlg3, Cbln2, Asb15, Smug1, Coxfa4l2, Traf3ip2, Zhx3, Igfbp3, Nts, Stard13, Thsd7a, Hic1, Cntnap4, Neil2, Slc39a10, Ddx50, Eif3l, Ephb3, Thbd,
Anapc7, Rtn4, Psmd1, Med13, Gsta4, Cdk18, Mecom, Cr1l, Arl4c, Cenpp, Fam171a1, Fgd6, Ptgr1, Alcam, Gapdh, Fzd5, Plekhg5, Tmem216, Mrpl52, Nup133, C1ql3, Nhs, Calcb, Plrg1, Dnase1l3,
Fadd, Plxna1, Bbs1, Atg16l1, Cabp2, Pkd2l1, Pom121, Tll1, Gdf6, Casq1, Parl, Heatr5a, Cd96, Tprn, Tesk1, Tmem88, Cops7a, Mrpl2, Npff, Ednra, Hoxd8, Ankrd44, Enox1, Stat6, Snurf,
Rfc1, Lmod3, Hmga2, Pcdhga7, Il27ra, H6pd, Megf10, Cthrc1, Lgr6, Pcdh11x, Znrf2, Rnasel, Zmiz1, Mpp2, Asnsd1, Clpb, Lat2, Asgr1, Sdc2, Ddx20, Tmem121, Cdh10, Chpf, B3gnt9, Dusp23,
Rtn4rl1, Creb3l1, Traf3, Foxl1, Dact3, Gli2, Vim, Nr1h3, Rnd3, Cblb, Magt1, Six5, Map4k5, Comtd1, Enthd1, Cideb, Emx2, Sik2, Jak2, Klhdc9, Ext1, Tigd2, Ptpn23, Lrp1, Hipk4,
Dnajb12, Ifitm2, Wnt7b, Col5a1, Eri1, Plat, Syngr1, Rpl6, Ubr5, Sec14l5, Marcks, Gulp1, Tmem167b, Ceacam1, Mcat, Sfmbt2, Hint3, Urb1, Cacna1s, Notum, Mars2, S100z, Adamts14, Csdc2, Ttc32,
Mbd4, Sox9, Wdr25, Wrap53, Tgfbr1, Yars2, Man2c1, Gtf2a1, Zswim7, Sorcs2, Hoxa5, Epdr1, Epgn, Aoc2, Spry2, Mfsd6l, Il17b, Npl, Itga3, Ube2f, Dact1, Bmp1, Slc25a10, Ssbp2, Rassf3,
Pth2r, Adamts1, Ephb6, Pdxdc1, Dynll1, Armc7, Upk2, Inhbb, Nfia, Cdk5rap3, Efna4, Top3b, Stag1, Parm1, Myo1f, Ss18l1, Otub1, Rasd1, Lrrk1, Colec10, Tapt1, Fads1, Atp2b1, Ramp3, Vstm2b,
Samd5, Aipl1, E2f6, Pcdhga3, Gtsf1l, Pdzk1ip1, Fgf7, Hdhd2, Clk4, Tbl3, Mrpl16, Mkx, Rock2, Plcb2, Osr2, Has2, Pmf1, Pdgfd, Eeig2, Coq2, Kcne2, Esr2, Cnnm2, Dazap2, Meis1,
Fndc3a, Xpo7, Fat4, Men1, Rapgef3, Opn5, Ctcf, Laptm4b, Rbpms, Id2, Als2, Akap12, Marveld1, Gtpbp8, Fsd1l, Sema5b, Stra8, Frg1, Edn1, Nr4a2, Tagap, Kif26b, Egln3, Cacna2d1, Xkr5,
Cd47, Tshr, Calb1, Arid2, Gnptab, Nppc, P2rx1, Grn, Cxcr6, Tll2, R3hcc1, Adnp, Rgs16, Nol7, Apold1, Snrk, Xkr6, Ndst2, Kidins220, Apbb2, Fbp2, Nck1, Crim1, Dnajc5g, Kif5b,
Fhdc1, Ncln, Ramp1, Uqcr11, DUSP13, Col12a1, Cdyl, Tmprss9, Wdr38, Tmem109, Atf3, Zpbp, Cd7, Rnd2, Icam4, Ncam2, Ankrd40, Gfi1b, Ppp2r5a, Telo2, Man2a1, Kctd11, Ets2, Sphk1, Ifi30,
Ptprg, Nsun4, Cct4, Slit2, Bcl2l11, Ikzf2, Coasy, Btbd2, Fosl2, Uhmk1, Stambp, Fst, Rap1b, Jagn1, Brd7, Cebpd, Gpr84, Cux1, Ank2, Slc7a6, Atp6v0e2, Tbc1d7, Eya4, Ifit2, Dazl,
Tcf4, Rpl37, Arrb2, Asb4, Slc35f3, Prmt1, Trim31, Bcl2, Cebpa, Cd2ap, Klf5, Fjx1, Hscb, Snx18, Prkrip1, Cotl1, U2af2, Gcc2, Scg2, Tmem92, Ankrd50, Wdr4, Psmg1, Tgfb3, Ak1,
Timeless, Unc5c, Fbxl15, Mrgprg, Rfx4, Pofut4, Gng7, Rps28, Ptgr2, Nudt4, Tulp3, Polb, Pcgf1, Slc48a1, Rnf43, Bmp6, Gpnmb, Ptgs2, Card6, Mtnr1a, Ppp1r13l, Klf13, Hsd17b6, Topbp1, Sema3b,
Gria2, Nr2c1, Gli3, Gabrb1, Nhlrc1, Ptges2, Ndufa7, S100a6, Utp20, Afmid, Robo2, Flywch1, Os9, Mybl1, Magi3, Lbh, Elavl3, Gstt2, Sh3bp4, Tspan18, Cdk20, Ntrk2, Fermt3, Ints7, Nhej1,
Csf3, Penk, Dhfr, Ngfr, Cdc42ep3, Nme6, Rhob, Mrps10, Hgfac, Grb10, Tmem82, Sod2, Gopc, Cfd, Vma12, Pdcd4, Col6a2, Snai2, Nrip1, Dock9, Hoxc8, Nxn, Sox2, Cep78, Socs1,
Nherf1, Tlr1, Sox15, Ip6k3, Lgals7, Cyp17a1, Med23, Slc22a7, Galnt4, Cry1, Paqr8, Bcl6, Nup160, Acot2, Rfc4, Kcnd2, Adamts6, Ahr, Psmf1, Myocd, Nfkbia, Psma1, Ttll5, Retsat, Inpp1,
Nog, Tpbg, Adcyap1, Tac4, Ly6d, Hnrnpa0, Aplf, Kbtbd13, Plagl1, Khdrbs2, Nr2f1, Rev3l, Rybp, Ndufv2, Dlx3, Tmsb4x, Pcdh1, Ttl, Amn, Ddr1, Nek9, Snx15, Col27a1, Parp14, Sdad1,
Ltc4s, Slco3a1, Trim40, Plbd2, Npdc1, Rasgef1c, Man1c1, Rprd1a, Zfp512b, Btg1, Sec24c, Prlh, Mnt, Zfpm2, Chmp7, B3gnt7, Mtrf1, Traf5, Foxo1, Bola3, Slc2a13, Stk25, Cd9, Lyl1, Pde4dip,
Bbs10, Ush1g, Elf3, Ap1b1, Htr1b, Plk4, Ankrd2, Grina, Tsc22d1, Hrg, Ercc5, Nrp1, Cst6, Uckl1, Epha4, Llgl1, Ugcg, Ppp3r1, Faf2, Hs1bp3, Robo3, Creb1, Rap2b, Enc1, Sdcbp2,
Timcc, Ddx24, Pex10, Hapln1, Trpv2, Pld2, Pgbd1, Fgfr2, Ifng, Sft2d3, Rfesd, Snf8, Cep135, Rusc1, Trib2, Tatdn3, Rxfp3, Zbtb7c, Tom1l2, Ablim3, Nfkb2, Rce1, Smtn, Fstl1, Msrb2,
Sh3bp5, Ccdc42, Aldh3a2, Lrrc26, Bcr, Pla2g1b, Adam12, Cacna1c, Dnmt3a, Amh, Dlx5, Cplx2, Tysnd1, Epha7, Tmco1, Asb6, Tmcc2, Ltb4r2, Gdnf, Dusp6, Rufy4, Rimbp3, Tmem163, Nptn, Sigmar1,
Ralbp1, Rev1, Timp3, Lamc3, Plxna4, Fn1, Dnajc27, Kcnip2, Slc1a4, Eml2, Slc39a14, Kcnq5, Pten, Creg2, Acin1, Aif1, Pfkfb3, Rrs1, Hoxa7, Arhgef17, Adam32, Artn, Tsga10, Adamts8, Gypa,
Antxr1, Rftn1, Mrps14, Edar, Cdh23, Bdnf, Mrpl28, Lrrc4c, Cryz, Prss35, Ccin, Idi1, Vegfa, Fgf18, Pitpnc1, Nek2, Slc4a9, Npm3, Cpz, Tmtc2, Cd6, Arhgap17, Mafb, Kif23, Tm4sf5,
Mrps23, Ppm1j, Arid3a, Kpna3, Krtcap2, Lpl, Trps1, Polr1e, B3gat2, Arhgap22, Glyctk, Cntfr, Cirbp, Postn, Tnni3k, Cdh2, Psmb2, Flrt3, Fbxo11, Stx16, Ptprk, Speg, Mageb18, Ier3, Arhgef16,
Cdk14, Pcdh18, Frs3, Kcnj2, Ptn, Bub1, Xdh, Ltb, Gpc6, Zbtb9, Alkbh7, Ppdpf, Spsb2, Zzz3, Gng2, Mtfmt, Slc2a3, Klf10, Lrrc42, Flrt2, Anxa11, App, Cln5, Slc16a11, Gja3,
Aldh5a1, Kifap3, Dvl2, Mbnl1, Crebl2, Dusp10, Wdfy2, Tm4sf4, Ulk3, Bmp15, Rab13, Exosc2, Eed, Col1a2, Tgm2, C1s1, Atp6v1g2, Klhl24, Rgmb, Cldn1, Ngdn, Tia1, Samd8, Twsg1, Mpv17l2,
Tmem151b, Cnih4, Pbx1, Gpr3, Gjc2, Bms1, Dot1l, Pias3, Efna5, Tmc4, Igfbp4, Padi6, Pigv, Bhlhe23, Mapkapk5, Dusp16, Dcbld2, Zhx2, Trib1, Vav1, Lrig3, Rpf2, Pex3, Reps1, Nt5c,
Rgl2, Abtb2, Tbc1d9b, Ube2l6, Adra1b, Pigc, Plxdc1, Rplp0, Cndp2, Efnb2, Hoxc10, Tbcc, Ube2k, Tpsb2, Galnt13, Hecw1, Iscu, Angpt1, Med20, Tanc2, Cdc14a, Pds5a, Spc25, Pold2, P2ry4,
Cdh11, Fibcd1, Mettl13, Cdk9, Cox6a2, Nsun7, Lrrc24, Cxcl3, Iah1, Gpr107, Polr3k, Midn, Plk2, Gpr160, Nos2, Ltbp1, Inhbe, Unc5b, Sema6a, Gabbr1, Tatdn1, Gja1, Trip10, Sh2d4b, Laptm4a,
Ptprm, Aftph, Decr2, Wnt1, Nab1, Rexo1, Crh, Btbd17, Mrm1, Tsen2, Stk31, Tfrc, Ier5, Hes7, Cpne8, Plxna2, Lmln, S1pr4, Snx11, Mrpl39, Ypel2, Mgat5, Pdgfc, Rwdd2a, Bcl11b,
Timm22, Slc6a4, Minpp1, Aqp7, Foxo3, Relt, Zswim6, Rap2a, Kcnh1, Mllt1, Ass1, Ccnd1, Suox, Mest, Emilin2, Pycr2, Fam151b, Pgap1, Gucy1a2, Raph1, Igfbp5, Haus1, Ier5l, Snupn, Ryr2,
Tgif1, Tcp11, Osr1, Bcl9l, Rps27, Dner, Jund, Erp29, Calm1, Ercc8, Tmem106c, Ebf1, Rspo3, Gusb, Tmem50a, Zfat, Dnajc24, Spry1, B3gnt2, Pcdhgb4, Wnt9a, Tbc1d4, Ndufa5, Mgat4b, Afap1,
Trappc3, Pmpcb, Ehbp1, Fbxl19, Zp3, Spg7, Capn8, Mrpl38, Stam2, Smg7, Syt8, Nr3c1, Farp1, Lox, Synpo2, Stoml3, Pcdhgb1, Cables1, Cdkal1, Cntnap1, Zdhhc19, Wbp2, Basp1, Scgn, Hes1,
Cand2, Matn1, Gtsf1, Atp13a3, Plxdc2, Frmd6, S1pr3, Hcn1, Hook2, Hivep2, Igfbp1, Rdh11, Adcy2, Ltbp2, Tmem11, Pmm1, Drc2, Plcl1, Mme, Mon1b, Map3k1, Fgf17, Npy2r, Pawr, Nsg2,
Psmd11, Thumpd2, Sipa1l1, Hcrt, Ppox, Ankrd39, Rnf126, Pds5b, Pycard, Uaca, Golga2, Agr2, Adamtsl5, Syvn1, Ermn, Dusp1, Plekho2, Slc36a1, Tmem182, Hmx3, Tesk2, Gpr4, Klf4, Met, Slc39a3, Hs3st3b1,
Klk9, Slc38a2, Epm2a, Tspyl1, Tlcd1, Hk1, Bok, Hmg20a, Adra1d, Rgma, Chrnd, Cacna1i, Tektl1, Ier3ip1, Edil3, Nus1, Lmnb1, Rin1, Ahsa1, Xirp1, Cd164, Mxd3, Erh, Glod5, Atp6v1g3,
Gabrr3, Prodh2, Itih1, Arl4a, Ccdc51, Hspa1b, Kcnc4, Depdc1b, Mrpl30, Cd300lg, Spag7, Polr2a, Phlda1, Arhgap31, Scai, Arfgap1, Eln, Trio, Bcl6b, Sell, Plin1, Ifna13, Rai14, Ppp1r1b, Pcbd2,
Dll3, Reg4, Gpc1, Grik4, Ptpre, Klf6, Ccr4, Tph2, Gata6, Ntf3, Pml, Aanat, Mbd1, Rbm28, Msh3, Map3k4, Wars2, Sertad3, Tmem220, Snrpe, Mvd, Eif2b2, Phospho2, Galr3, Chst2,
Pid1, Col3a1, Fads2, Spn, Atad2b, Hapln2, Kcnq3, Nxph4, Lsm2, Iws1, Sema3g, Cyp7b1, Tmem200a, Adhfe1, Atad1, Maged1, C1qtnf5, Exosc4, Ctdsp1, Tmem107, Nrl, Pepf, Rbms3, Tmem98, Npr2,
Esyt2, Thap7, Gnrh1, Sdk2, Fbxo7, B4galt7, Irf2bp2, Me3, Fbxl14, Cebpe, Ybx2, Gadd45b, Lyzl6, Hoxb8, Col5a2, Nedd4l, Fndc3b, Aig1, Col6a1, Pcdha12, Tmpo, Ucn, Egfr, Ing5, Col1a1,
Cdk5r1, Spr, Prrx1, Ncam1, Opa1, Trpm1, Acvr1c, Zc3h10, Cdc14b, Irf9, Lactb2, Ccdc85a, Il3, Spryd4, Dact2, Klhdc4, Ghr, Sstr3, Mapkbp1, Gng8, Vcam1, Pcdha11, Mmp17, Klc2, Scube1,
Nceh1, Tmem14a, Lrrc2, Azin1, Etv6, Gtf3c6, Ckap2l, Trmu, Lpar1, Setbp1, Glipr2, Baz2a, Atp1b1, Fam120a, Sox4, Tcf12, Cby1, Rassf5, Cnn2, Pnmt, Dpy19l3, Myo1h, Pitpnm1, Slc9a4, Fem1c,
Becn1, Sntg2, Kifc3, Dyrk3, Irf2, Inpp5k, Cimip2b, Hs6st1, Adm, Bcl11a, Rad1, Phospho1, Gad1, Aox1, Irf2bp1, Dbnl, Ankrd13b, Pdk2, Mylk2, Cep55, Vcan, Kirrel3, Dab2, Lcn12, Acrbp,
Mgat1, Astl, Hs2st1, Vezf1, Abra, Tbc1d14, Tgfb2, Ccdc13, Exoc1, Tor3a, Cnnm3, Hsf2, Eps15l1, Arf1, Fam161a, Camk2d, Adamts17, Slc35f5, Fdx1, Nup50, Vars2, Cabp1, Dse, Zeb2, Pip5k1c,
Asap2, Sncg, Gnat1, S100a7a, Xtbd1, Ncapg, Tmem108, Dtx3l, Egr3, Adamts16, Kctd15, Amz2, Fam43a, Ppp1r7, Sim1, Gsk3a, Gli1, Tg, Amacr, Slurp1, Rcor1, Pfn2, Shisa9, Zfhx4, Gtf2e1,
Ivns1abp, Gabarapl1, Uqcrc2, Pign, Klhl22, Rin2, Nmt1, Fbxo43, Hmg20b, Gas1, Scarb2, Syn3, Eif2b5, Nol12, Vps26a, Foxc1, Ap4e1, Ptprb, Hspb9, Lrig1, Rnaseh2b, Wif1, Ywhah, Dhx57, Tjp3,
Rnf181, Gpx8, Phlpp2, Cox6a1, Col13a1, Igsf8, Zfp36l2, Ndufb4, Thap11, Rpl18a, St3gal1, Xbp1, Shprh, Mad2l1, Fam20a, Sh3bp2, Tcf7l2, Mtif2, Akap8l, Cdkn1a, Ccl1, Ptpn12, Pcdha10, Ror2, Cd200r1,
Uqcrh, Dclre1c, Il17rd, Sh3rf3, Npbwr1, Kif20b, Atn1, Egr1, Dus4l, Ipo9, Taar9, Gng10, Igfbp6, Shh, Ube2t, Rac3, Ercc4, Fzd7, Fmo2, Nol10, Cabin1, Adar, Bcdin3d
